# lhx6

Organism: Homo sapiens
Source: Harmonizome dataset GeneRIF Biological Term Annotations
Set type: biological term
Association: gene-biological term associations from literature-supported statements describing functions of genes
Measurement: association by literature curation

LIM homeobox 6. This gene encodes a member of a large protein family that contains the LIM domain, a unique cysteine-rich zinc-binding domain. The encoded protein may function as a transcriptional regulator and may be involved in the control of differentiation and development of neural and lymphoid cells. Two alternatively spliced transcript variants encoding distinct isoforms have been described for this gene. Alternatively spliced transcript variants have been identified, but their biological validity has not been determined. [provided by RefSeq, Jul 2008] (NCBI Entrez Gene Database, 26468)

Genes (2):
LHX6 PITX2
